Organism: Rattus norvegicus
Source: miEAA, GO Annotations indirect mature

microRNAs (5):
rno-miR-27a-3p, rno-miR-378a-3p, rno-miR-215, rno-miR-292-5p, rno-miR-378a-5p

microRNA set: endoplasmic reticulum chaperone complex (GO:0034663)
